Organism: Homo sapiens
Source: miEAA, GO Annotations indirect mature

microRNAs (113):
hsa-miR-4510, hsa-miR-103a-2-5p, hsa-miR-485-5p, hsa-miR-6829-3p, hsa-miR-5196-5p, hsa-miR-4434, hsa-miR-1249-5p, hsa-miR-4469, hsa-miR-6880-5p, hsa-miR-136-5p, hsa-miR-520g-3p, hsa-miR-615-3p, hsa-miR-5693, hsa-miR-4632-5p, hsa-miR-5001-3p, hsa-miR-5703, hsa-miR-4728-5p, hsa-miR-149-3p, hsa-miR-302e, hsa-miR-4531, hsa-miR-378a-5p, hsa-miR-125a-3p, hsa-miR-302c-3p, hsa-miR-17-5p, hsa-miR-20b-5p,
hsa-miR-4756-5p, hsa-miR-6785-5p, hsa-miR-512-3p, hsa-miR-613, hsa-miR-4739, hsa-miR-6127, hsa-miR-4780, hsa-miR-335-5p, hsa-miR-764, hsa-miR-6825-5p, hsa-miR-106a-5p, hsa-miR-526b-3p, hsa-miR-6883-5p, hsa-miR-150-5p, hsa-miR-8071, hsa-miR-6879-5p, hsa-miR-1197, hsa-miR-4727-5p, hsa-miR-1292-3p, hsa-miR-3934-5p, hsa-miR-106b-5p, hsa-miR-4747-5p, hsa-miR-1343-5p, hsa-miR-8080, hsa-miR-373-3p,
hsa-miR-6763-5p, hsa-miR-6862-3p, hsa-miR-378g, hsa-miR-3165, hsa-miR-6797-5p, hsa-miR-4667-5p, hsa-miR-302b-3p, hsa-miR-4436b-3p, hsa-miR-8089, hsa-miR-520b-3p, hsa-miR-6791-3p, hsa-miR-320e, hsa-miR-302d-3p, hsa-miR-302a-3p, hsa-miR-520c-3p, hsa-miR-520h, hsa-miR-3150a-3p, hsa-miR-7-5p, hsa-miR-519d-3p, hsa-miR-6784-3p, hsa-miR-6134, hsa-miR-3616-3p, hsa-miR-3620-3p, hsa-miR-186-3p, hsa-miR-1321,
hsa-miR-520d-3p, hsa-miR-6865-3p, hsa-miR-4700-5p, hsa-miR-4667-3p, hsa-miR-4697-3p, hsa-miR-6738-3p, hsa-miR-6790-3p, hsa-miR-6836-3p, hsa-miR-1178-3p, hsa-miR-4516, hsa-miR-206, hsa-miR-93-5p, hsa-miR-4731-5p, hsa-miR-6778-3p, hsa-miR-3162-3p, hsa-miR-640, hsa-miR-6133, hsa-miR-6735-5p, hsa-miR-194-3p, hsa-miR-7854-3p, hsa-miR-20a-5p, hsa-miR-4790-3p, hsa-miR-6129, hsa-miR-939-5p, hsa-miR-520e-3p,
hsa-miR-1470, hsa-miR-155-5p, hsa-miR-520a-3p, hsa-miR-1178-5p, hsa-miR-552-3p, hsa-miR-27a-5p, hsa-miR-3202, hsa-miR-372-3p, hsa-miR-7843-5p, hsa-miR-6821-3p, hsa-miR-513a-5p, hsa-miR-6130, hsa-miR-3175

microRNA set: positive regulation of lipoprotein lipase activity (GO:0051006)
